H3K4me1 G1E-ER4 mm9
Mus musculus, Enrichr library ENCODE Histone Modifications 2015

Set type: genes marked by a histone modification in a cell type, from ChIP-seq
Resource: http://genome.ucsc.edu/ENCODE/downloads.html

Genes (2412):
Gdpd4, Ate1, Arhgap4, Col5a1, Cnnm2, Cblb, Nqo1, Has1, Armcx1, Zfp712, Sema3c, Sod2, Wnt10b, Krtap9-22, Cpsf4l, Scart1, Epb42, Dnm3os, Xaf1, Tsc2, Ramp2, Zfp382, Rapsn, Tbc1d22b, Psd3,
Zfp773, Slc16a4, Rae1, Wbp2nl, Ppm1m, 9530068E07Rik, Slc2a7, Parp11, Gdi1, 1810064F22Rik, Ankrd6, Wnt2, Ttc28, Rel, Plau, Garin1b, Nfxl1, Lypd1, Tent5a, Or6b2, Usp29, Dpy30, Il1bos, Zfp781a, Trmt112,
Plekhf1, Tmem71, Tgif1, Cnrip1, Zfp90, Slc45a1, Slc6a9, Siah2, AI118078, Aldh1l2, P3h4, Pdp1, Idi2, Mir330, Ndrg2, Stx4a, Nr1d2, Mir214, Nr1h3, Leap2, Wdr36, 4632428C04Rik, Mcpt1, Aire, 2210409E12Rik,
Krtap12-21, Bik, Lpxn, Arl2, Wdr91, Tmem216, Krtap10-20, Ebf1, Dbndd2, Golph3l, Gdf3, 4930544D05Rik, Rpl11, Mir152, Actr6, Ulk2, Cldn13, Taf6l, Ahcyl1, Zfand4, Gcdh, Fn1, Lbp, Fcer1a, Vrtn,
Ift74, Fgf22, Gm4349, Tmem95, Sstr3, Stard5, Cenpv, Gm10033, Zfp229, Nrg4, Naglu, Spata31f1b, Slc27a5, CYHR1, Fabp9, Nme2, Dbt, Adamts1, Ctxn1, Rnf144b, Cfap96, AI661453, C1qtnf2, Cstad, H3c10,
Insig2, Sgo2a, Mir9-2, Ercc1, Gsap, Wif1, Fam241b, H2-L, Drc5, Xrra1, Mir30c-1, Pcnx4, Psenen, Gm11437, AU021092, 6820408C15Rik, Pigo, Inha, Phtf1, Or2d3, Cystm1, Bmp8a, Glt28d2, BC048679, Cldn9,
Heca, Nln, Tex46, Wee1, Cfap74, Nat8f7, Sgk1, Carhsp1, B430010I23Rik, Rnf227, Zp3, Or2w25, Spring1, Phka1, Phxr4, H4c2, Mapk9, Cd164, Ctxn2, Csnk1g3, Zfp109, Zfp867, Smtnl2, Pou2f3, Cib1,
Aarsd1, Arhgap25, Saysd1, Ndufaf6, Sap25, Lrrn4, Ccndbp1, Mir351, Mir1931, Psmc1, Resp18, Rab26, Rbms2, Igfbp4, Gm20735, Ca8, Cstb, Klhl8, Zbtb44, Cops6, Rnf151, Mst1r, Lamc2, Gm11517, Zfp931, Zfp593,
Lrrc49, Ascl4, Oas3, Spsb1, Pde8b, Nipsnap3b, Mir23b, Pmel, Mir697, Gm10640, Mxi1, Ikbkb, Or10h5, Fut7, Thy1, Gpnmb, Gpr82, Scd4, Nkrf, Abcg8, Mgll, Tubg2, Prpsap2, Slc23a2, Cpz,
Isoc2a, Krt74, Tor3a, Raet1e, Fcna, Tfip11, Garin3, Lbx2, Adi1, Usp22, Cryga, Adamts17, Shc4, 3000002C10Rik, AI427809, Syde1, Cyp2t4, Zfp420, H2bc1, Rps23rg1, Or10j2, Elp1, Jund, Oprl1, Mmp27,
Mllt10, Cul7, Oplah, Disp2, Chmp2b, B3galt2, Plpp2, Csad, Gpr160, Dnajc11, Unc13b, Serpine2, Ctu1, Babam1, Gpr68, Il6, Pde4c, 4933430H16Rik, Prkag3, Dcaf10, Hkdc1, Gm5082, Marcksl1, Zfp53, Tars3,
Diras1, Pomt1, Slc9b2, Tspan15, Spata21, Mrgpre, Slc17a8, Prss32, Slc18a2, D730005E14Rik, Vpreb1a, Sdcbp2, Eogt, E2f7, Mpzl3, Zfp523, Acap2, Txndc15, Cnih4, Pnma8a, Hgf, Glmn, B930025P03Rik, Atf4, Rab33b,
Topaz1, Mpp7, Zscan25, 1700113A16Rik, Slc29a2, Ppp1r35, Zswim2, Sfxn5, 5830416I19Rik, Zfp938, Ccdc116, Svop, Cdcp1, Cfap69, Rab7b, Fbxo16, Ap1b1, Adam5, Slfn10, Syt14, Prr19, Dnlz, Asah1, Mir5119, Rpe,
Nkx2-6, 5730455P16Rik, Mir695, Nme3, Zbtb32, Spmip11, 9530027J09Rik, Hrh3, Ccdc57, Garin5b, Fam178b, Mtcl3, Clcn1, Agpat2, Copz2, Trim36, Ppef2, Adm2, Oosp1, Klhl6, Sfn, Snora61, Prrc2c, Gpat2, Cysltr2,
Col6a2, Nme5, Pacrg, Lig4, Gm15328, Zfp85os, Serhl, Pcdh1, Noto, Psmc3ip, Cables2, Ube2d2b, Capn6, Tarbp1, Arhgef11, Slc35g1, Pde4a, Slc12a9, Cast, Chst14, Lamtor5, Bhlha15, Cidec, Cbr4, Gpr37l1,
Fundc2b, Ccr3, Ttc7, L3mbtl1, Synj2, BC017643, Cerox1, Eepd1, Thg1l, Tardbp, Exoc6b, Pgm3, Cstdc2, Capstert, Rpap1, Smpdl3b, Adgrg7, Zfp457, Anxa6, Rab11fip2, Dnai7, Gm13290, Spag6, Ccdc17, Papolg,
Prg2, Raet1c, Trpm5, Nfkbil1, Zfp58, Gdf9, Utp25, Eif4e, 1500011B03Rik, 4930417O13Rik, Cd226, Or6s1, Gm13580, Fam237b, Lypd8, Ppp3r2, Zc2hc1c, Ngfr, Naa30, Ly6g5b, Dusp7, H2ac11, Gorab, 2010204K13Rik, Slc25a21,
Zfp873, Caprin2, Fam131b, Krtap10-24, Mir23a, Tecta, Mrc2, Magee1, Zpbp2, Ugt1a7c, Hectd2, Trp53, Serping1, Dkk4, Plxna3, Gdpgp1, Atp6v1h, H3c7, Mgat4e, Fam98c, Eif5a2, Zfp239, Rnf224, Tmem248, Ago1,
Hhip, Mir32, Hpca, Bcdin3d, Ceacam2, 9330182O14Rik, Ptar1, Cdip1, Cep290, Pde6h, Csta2, Mpl, 1700092C10Rik, Rnase1, Lair1, Lclat1, Bbs2, Ackr1, Baat, Slfn3, Cdk20, Phf11d, Mtmr11, Prune2, Spr,
Pik3c2b, Mgst2, Phtf1os, Tmem106a, Gm4832, Abcc10, Foxj1, Habp4, Gpt, Dpagt1, Egfl7, Deptor, Bex3, Ush1c, Rcbtb1, Ppp4r2, Rnf125, Phyhip, Trmo, Mapt, BC051019, Gpr162, Ano3, A930016O22Rik, Mipep, Otop2,
Entpd7, F10, Foxa1, 2310002D06Rik, Ttc24, Tmem237, Fzd4, Slc25a18, Cxcl16, Aste1, Pgpep1l, Impdh1, Mthfsl, Raph1, Kif3a, Nudt17, Snx25, Hes2, Prps2, Itm2a, Prss40, Pilra, Vtn, D330050G23Rik, Aqp7,
Rab27a, Mterf2, Cdc42ep5, Dynlt2b, Fra10ac1, Spef1l, Gsdme, Htr4, Gm9961, Map2k4, Rgs3, Mterf1a, Itpr1, Camta2, Chrna10, Gm11992, Fabp7, C1ra, Pir, Prss35, Il21r, Sh2d1b2, Dqx1, 2700070H01Rik, N28178,
Eps8l2, Mc2r, Extl2, Adam1b, Mir301, Usp50, Mtus1, Plet1, Ifnl2, Miso1, Ablim3, Rrbp1, Rdh11, Smco2, Morf4l2, 1700047G03Rik, Prpsap1, S100a14, Naxe, Wdsub1, Zfp248, Plat, Kyat1, Izumo1, Zfp458,
Atrx, 4930524C18Rik, Gstp2, Pabpn1l, 1600002D24Rik, Rfc1, Mir1306, Cdhr2, Lrcol1, Cdk15, Fcgr3, Tmem25, Vps28, Fank1, Kcnip2, Lypd4, Scd3, Zmym1, Ch25h, Rassf5, Arrdc1, 4933431G14Rik, Tesmin, Polr3d, Pirb,
Onecut3, Zfp638, Nrn1l, Arhgef9, Mccc1os, Pdcd6, Npm3-ps1, Xrcc2, Lrrn4cl, Thsd4, Vps51, Ppara, Cops9, Ift43, LOC666331, Wdr47, Cyp2s1, 1600020E01Rik, Prss16, P2ry10, Lrrc8e, Cyp2b10, Wars2, Arrdc5, Ube2v2,
Zfp65, 4930558J18Rik, Mcfd2, Sfxn3, Phb1, Lrguk, Tlcd4, Zfp316, Arxes2, Or2t46, Dhx35, Gstt1, Gng7, Rab12, Gpkow, Txnrd3, Exosc9, Or5ac19, Exoc3l, Depdc7, Ctf1, Zfp786, Scgb1a1, Arid3c, Mir675,
BC021785, Krtap9-20, Mlkl, Tgfbr3l, Shox2, D030040B21Rik, Zfp113, Efcab5, Dll1, Cep131, Plaur, Foxp3, Faim, 1700031P21Rik, Polr1h, H2bc21, Kcnj9, Gtsf1, Prorsd1, Gpn2, Lin37, Parp9, Derl3, Fam219a, Sfmbt1,
Zfp219, Acaa1a, Slc6a21, Als2, Plcd4, Fam13a, Pias3, Mrps15, Dhdds, Cnp, Nppc, Ptgs1, Vstm5, Lims2, Kif5a, Rcan1, Zfp81, 1700020M21Rik, Napsa, Prss42, Psd4, Serpinb6b, Reep5, Rasal3, Nudt8, Vps33a,
Or5ac17, Mycl, Ipmk, Klhl24, Fa2h, Faah, Pik3cd, Rabep2, Or8b3b, Tcea2, Nipal1, Gm10649, AI197445, Tceal1, Peli3, Acsm1, Echdc3, Radx, Krtap31-1, Arvcf, Snora74a, Cd99l2, Mpg, Mir22, Trappc3, Ak7,
4933412E12Rik, Stap1, Zfp87, Adora2b, Cnn2, Deaf1, Zfp110, Caly, Mettl17, Usp27x, Gm12522, Gda, Cfp, Colgalt2, Snrnp27, 4930413F20Rik, Cyp4f18, Cwh43, Gmip, Nnt, Akap19, Tjap1, Myl12b, Ajuba, Reep2,
C1qtnf1, Acsm4, Herc6, Efnb2, Jmjd7, Zfp608, Itpripl1, 2010010A06Rik, H1f6, Rbfox2, Cabin1, Rundc3a, Oxct1, Spata18, Rnf43, Pros1, Cabyr, Klhl33, Cga, Sh3rf1, Tspan18, Snord71, Slc35a3, Camk2g, Or5au1,
Prrg4, Gm13279, 4930593A02Rik, Slc1a3, Mib1, Lipt2, Or2b11, Gsta3, Entpd5, Tulp1, 1500004A13Rik, Mir146b, Gtf2h1, Ammecr1l, Lage3, Mmp24, Pla2g10, Klf8, Prss36, Mir141, Sfxn2, Shisa4, Tex12, Tcp11, Mog,
Bbs7, Bbx, Gata3, Ttf2, Pacc1, Mir93, Nhsl1, Pcyt1b, Traf3ip3, Zfp273, 6030498E09Rik, Ebpl, Mir138-2, Camsap3, Rab15, Vopp1, Stoml2, Fam151a, Oas1d, Shpk, Slc6a12, Rnf13, Dixdc1, Ppip5k1, Mir3057,
Nsmce3, Ogdhl, Ccser2, Snora20, Ctnnbl1, Ccsap, Chlsn, 1700030M09Rik, Ankrd1, Crhbp, Nxn, Gm16982, 5730460C07Rik, Hnrnpdl, H3c6, Triobp, Gab3, Aph1c, Ldlrad3, Fer1l4, Efs, Akap11, Sgcg, Slc26a4, Cryl1,
Cd160, Pcsk1n, Ppp1r7, Il22ra1, Efna1, Prim2, Rpap2, Or2t43, Sumf1, Bcl9, Zc3h12d, Git2, Fgf18, Ripor3, Aldh1a1, Eml2, Ggt5, Megf10, Cbr1, Vbp1, Coq6, Fetub, Mfsd2a, Fndc3a, Ccdc92,
Nadsyn1, Atp8b5, Mtrf1, G530011O06Rik, Ppt1, Sntb2, N4bp1, Kat8, Tex10, Xpr1, Sbk1, Coxfa4l2, Klf2, Rxrg, Tmem63c, Ifi30, Zpld2, Mkrn2os, Klhl7, A230020J21Rik, Mrgpra6, Or5m3b, Gm20756, Gm6644, Prss41,
Stum, Ccdc87, Lgi1, 1700042O10Rik, Ints11, Mir345, Slfn14, Pwwp4a, Gm19434, Snord99, Plxna4os1, Iqcg, Rsph9, Prmt2, Ccdc38, Or52a5, Sgsm2, Ifi27l2a, Armc10, Pitx3, Spsb2, Hmces, Zfp41, Mthfs, Anks1b,
Rassf2, Rap2b, Cd72, Cst7, Ctsc, Rgs1, Rln3, Sort1, Ivd, Gm8580, Scoc, H2-T22, Chrnb2, 6430571L13Rik, Znhit6, Parp4, Gcat, Kat5, Rasl11b, Exph5, Phf20l1, Psmb8, Tmem253, Cenpt, Elmod3,
Tsen15, 1700066M21Rik, Ncr1, Ifitm5, Abhd14a, Man2c1, Mettl26, Lman2l, Cd207, Siglech, Ankrd34a, Sema4a, Adck2, Fxyd4, Mir196a-2, Evpl, Pcdhgb8, Snx14, Tas2r126, Or9r7, Smim26, Erap1, Cmtm3, Fbxo4, Ccdc167,
2310034G01Rik, Bicral, Bnip1, H2-T3, Vars2, Gpr61, Or10aa1, Rabep1, Igf2bp1, Bmal1, Dedd2, Ndufc2, Atpaf1, Ahi1, Cenpo, Mgarp, Atad1, Ppfibp1, Ttc16, Ddr1, Dok7, Pgm1, Afap1l1, Smim10l2a, Dgat2,
Cntfr, Cyp2d13, Tmem267, Capg, Gm14379, Slc67a2, Ceacam1, Dtx2, Pinlyp, Kcnrg, Slc75a1, Zfp959, Cyp4b1-ps2, Atrnl1, Sfrp5, BC061194, Or10p21, Marveld2, Pou2f2, Tmed4, Pptc7, Ccdc34os, Sdc1, Psen2, Gpbar1,
Morn4, Yeats4, Sesn3, Dcun1d4, Sptan1, Six5, Gstm4, Meltf, F2rl3, Stard6, Nid2, Dnah11, Slc25a2, F730035M05Rik, 1810034E14Rik, C1qtnf6, Zxdb, Secisbp2, Snx33, Tpi1, Telo2, Rasl12, Ada, Fcgbp, Cimip5,
Rwdd2a, BC048602, Arpp19, Nlgn3, Lrrc59, Ccdc71l, Medag, Rtca, Large2, Mir3058, Fbxl2, Sox6, Tlr12, 4930527F14Rik, Drd4, Naip5, Fgl2, Zfp7, Tmem41a, H2-T24, Lax1, Ppp1r3e, Arl3, Rfxap, Tekt4,
Zcwpw1, Tra2a, Rnase11, C920006O11Rik, Nxph3, Atg16l2, Ift88, Dhrs7, Mdh1, Prodh, Zcchc4, Sigirr, Etfb, Kcnk13, Spart, Fgf7, Rac3, Zfp862-ps, Ndufb8, Frs3, P4ha3, Sh2d2a, D130017N08Rik, Pkd1, Ikbke,
4930453N24Rik, Aif1l, Zc2hc1a, Psmb5, Kcnk7, Tnfrsf4, 1700109H08Rik, 9330175M20Rik, Flt4, Dnttip1, Fam124b, Zfp941, Igip, Il18r1, Rcn2, Bricd5, Katnal2, Prph2, Prph, Ccdc158, Ltf, Rsph3b, Angpt1, Kdsr, Lctl, Timm22,
Coq10a, Ift27, Scg5, Idnk, Tctn3, Zcchc10, Calhm6, Lpcat4, Entpd8, Naip2, Scn4a, Polrmt, Zfp947, Ctbs, Or11m3, Trib1, Ankrd37, Dcp1b, Ccdc182, Tmem89, Erp27, Odad3, Rapgef3, Mir1839, Zfp1009,
Pask, Ankrd13d, Prrt3, Iqgap3, Tnfsf14, Abraxas1, Cfap206, Nt5c3b, Abhd11, Itga8, Zfp94, Or10k2, Zfp746, Sh2d4b, Phf21a, Wwox, Ifnar2, Gabarapl1, Hycc1, Snord73a, Card9, Cfc1, Cd36, Mrm2, Spag1,
Naa40, Sugp2, Cxcl9, Mir320, Rgs14, BC030476, Myl3, Tll2, Urb2, Madd, Fam174c, Mgat4d, Slc7a6, Zfp579, Ltc4s, Gpd2, Spata4, Dda1, Cblif, Papss2, H2-T10, Apol9a, Kmt2e, Ckmt1, Slc30a2,
Crnde, Timp4, Mia2, Clca2, Tsen54, Prss28, Ntrk1, Pim2, Fgr, Pgs1, A630019I02Rik, Gm15408, Snx12, Cops7b, Atr, Nrde2, Oas1f, Rps8, Pth2r, Or2b7, Or13c7c, Cfap161, Mir761, Vps37d, Gpr84,
Ear1, Pik3ap1, Nefh, Or9k2b, Tmsb15l, Katna1, Usp45, Dynlt5, Pdxk-ps, Casp7, Ccdc30, E130215H24Rik, Mkrn2, Ddx10, 1700028I16Rik, A930019D19Rik, Scp2, Ctdsp2, Aqp6, Mir1983, Gsdma3, Tacc2, AU041133, Slfn1, Gpr21, Tuba8,
Ift70b, Matk, Fbxw8, Pdia2, Nek4, Lrrc4c, Axl, Plet1os, Pusl1, Pygl, E330013P04Rik, Ldhal6b, Clcf1, Dnajc24, Ripply3, Atox1, Cspg5, Kcnh6, Zkscan17, Hoxc12, Oit3, Nif3l1, Or10u3, Sat2, Gm10549,
Ahcyl2, Pld3, Tpbgl, Themis, Itpk1, Tcaim, Pmis2, Dhx58, Prr13, Cd8b1, Cmtm2a, Zkscan8, Slc39a5, Il23a, Lancl3, Gm3716, Traf1, Aph1a, Rdh12, Ssmem1, Adad2, Bcl2l15, Gdpd5, Tmsb15b1, Btnl9,
Spata31d1b, Necab3, Rnf32, Mvb12a, Maoa, AI506816, Zfp385c, Slc7a9, Zfp983, Vps35l, Paip2b, Gm11961, Cd3g, Arhgap33os, Rnpep, Or4d11, A430033K04Rik, Entpd2, Rell2, Ccdc180, Asphd1, Txlnb, Or6k2, Qsox1, Tlcd5,
Itih5, Hsd17b8, Fer, Zfp386, Elapor1, Gemin5, Ppm1f, Gm13286, Zfp324, Ccdc150, Ypel1, Gm973, H2bc7, Meiob, Gm13283, Apol10a, Wdr41, Pofut4, Lysmd4, Zfp839, Trpd52l3, Etv3, Coprs, BC026590, Esyt1,
Septin6, H2-K2, Pnldc1, Tmem135, Plekhm3, Mas1, Pacsin3, Fam221b, Slu7, Stx1b, Sel1l, B9d1, Serpinf1, Gm9054, Slc17a9, Ube2q1, Slc39a11, Cyth4, 2410004B18Rik, Zfp14, Eno3, 1700031M16Rik, Nek5, Togaram2, Klhdc7b,
2310022B05Rik, Dera, Tnfrsf26, Nrbf2, Dhx32, Ldlr, Scd1, Gbp3, Ca13, Agap3, Mmp19, Taf1b, Scamp2, 1700123M08Rik, Hoxd3os1, Gm13276, D930007P13Rik, Tm4sf5, Apol11b, Or2y8, Ctrcos, Tmem79, Acot7, Gpx5, H2ac20,
Selenom, Zbtb8a, Mctp1, Hey2, Cd300lf, Gm15401, Hddc2, Tigit, 9030204H09Rik, Trp53inp2, Or55b3, Tnnc2, Abcg5, Gca, Zfp572, Fam228a, Hsf1, Or2c1, Slc1a7, Trim13, Lrp11, B3galt4, Ceacam10, Ebp, Casp8,
Lhfpl5, Selenoh, Depdc5, Ccdc89, Olfml2a, Mrps6, Mocos, Prss57, Krt222, Btrc, Mx1, Dalrd3, Kifc3, Kcnq4, Pilrb1, Zfp882, Mir322, Coro7, C2cd2l, Cgnl1, Pcbp4, Or2at4, Fam89a, Snrpf, Zfp763,
Platr8, Ift22, Gapvd1, Hps6, Frs3os, Itpka, Ranbp17, Dhx40, Uchl4, Acot3, Apol7d, Mrtfb, Gng3, 1700001O22Rik, Nt5el, Lpar2, Grn, 4632415L05Rik, Raet1b, Mertk, Dnm1l, Asic1, Alpk1, Cblc, Gtpbp6,
Cox14, Tgfb3, Ash1l, Tnfrsf22, Ugt1a6a, Fbxo41, Igsf9, Tmem44, Serpini1, Snx16, Zfp658, Tada1, C2cd4d, Sec22a, Ndufb11b, Angptl7, Letmd1, Pdgfrl, Zkscan4, Fbxl18, Mc5r, Rsad1, Yju2b, Nthl1, Prm3,
Celf6, Nccrp1, Tcam1, Ano8, Rilpl1, Bcas3os1, 4933411E08Rik, Zmynd10, Nop10, Socs3, Prmt6, Tmbim4, Gpr157, Zfp939, Mmd, 1700026D11Rik, Tmem109, Mpp1, Slfn5, Anpep, Actl6b, Tfe3, Myo1a, Sofu1, Mkrn3,
F930017D23Rik, 1810012K16Rik, Mtfr2, AW011738, Mir343, Mfap5, Nmb, Rrp1, Tspyl3, Muc20, Or2h2, Tdrd12, Vdr, Adam2, Trim58, Alas1, Sf3a1, Lsm10, Pou5f2, Rap1gap, Phf2, Ehbp1, C030034L19Rik, Pex39, BC028528,
Cerkl, Mir9-2hg, Pisd, Slc7a11, Pigyl, Mettl21c, Kdm1a, Cwf19l1, Cdkl2, Slc25a13, Dok3, Bltp2, Zfp521, Acnat1, Zfp385a, Adgrv1, Snhg26, Glod5, Ubald1, Ptpn22, 1700065J11Rik, Grap, Ccr4, Arpin, B230119M05Rik,
Apol9b, Hint1, Rbp1, Mir199a-2, Irf1, Aatf, Sub1, Il20ra, Six4, Eno4, 1600029I14Rik, Hyal2, Prss56, Gtf2h4, Cdkl4, Lca5, Scml2, Smyd3, Cd302, Ndufa3, Adam3, Serpinf2, Gne, Ccny, Alox12b,
Neil2, Milr1, Septin14, Efr3a, Gimap9, Adamtsl1, Plcb2, Asb10, Amn1, Tnfsf13b, 9430037G07Rik, Bmf, Golgb1, Mir503, Asb12, Zfp398, Nsun6, Mrpl35, Cfap70, 1700006H21Rik, Qng1, Ccdc80, E230025N22Rik, Slc4a5, Mt3,
Coq8a, D130043K22Rik, Slc39a13, Sike1, Fkbp5, Itpkc, Lrp2, Arglu1, Fh1, Prkra, Purg, Nras, Arhgef6, Epb41l4aos, Tcea3, Zfp772, Hid1, Tmem39b, AI429214, Arhgef18, 1700025N23Rik, Gm6034, Dzip1, Pik3c2a, Lca5l,
Pik3cg, Clca1, Panx3, Stat5a, 4931402G19Rik, Ampd1, 1700007F19Rik, H1f5, Ddb2, Sf3a3, Tasor, Ankrd35, Nucb2, Eif2d, Bhlhb9, Ankrd68, Cth, Mgmt, Tm2d3, 1700003F12Rik, Ect2l, Catsperz, U2af1l4, Abca1, Rest,
4933439C10Rik, Vmn2r19, Fbxo3, Mir429, Tmem35b, Tssk4, Kmt5b, Slfn4, Nasp, Gpr179, Myom1, Tmem62, Spats1, Chst12, 1700016G22Rik, Map3k12, Gm1647, Lsp1, Airn, Ppp2r2a, Rccd1, Foxp2, Sh2d1b1, H2bc27, Atf6b,
Gbe1, Camkv, Slc29a3, Tcirg1, Ncald, Stac3, Fam199x, Iftap, Pyurf, Ncoa1, Retsat, Pbxip1, 4930583K01Rik, Cda, MIR5109, Tmem119, Rab44, Mrpl43, Slc4a2, Zfp975, Mir1956, Dnajc27, Prss34, Kantr, S1pr1,
Gng2, Sctr, Vim, Il3ra, Naaa, Hcrtr1, Rab11fip4os1, Sync, Marcksl1-ps4, Rbpms2, A830009L08Rik, Ell2, Cfap53, Spaar, Gm5091, Rps24, Timp1, Rxra, Mnd1, Trappc9, Zfp956, Mir378b, Apol10b, Gm14288, Gabbr1,
Tigd3, Alox8, Piwil2, Fmo5, Pon3, 1700001K19Rik, Rbp2, 5031425E22Rik, Stmp1, Dkkl1, Tnfsf4, Reep1, Krtap10-34, Gm16861, Zfp120, Morc2a, Pon1, H1f1, Rint1, Gas2, Yes1, Cacng1, Hsd17b4, AU040972, Tlr9,
Or5k14, Dpy19l3, Slc9d1, H2bc3, Saxo4, Hyal3, 2310022A10Rik, Ocln, Clrn2, Gm4598, Orai3, Ggcx, Mir339, Ankrd45, 9330159M07Rik, A630001G21Rik, Rif1, Insl6, Gprasp2, Nckap1l, Rdx, Polr1has, Rigi, Arhgef33, Gch1, Wfdc12,
1700020N18Rik, Ubxn2b, Stau2, Gpr151, Reck, Usp12, Zfp30, Oasl1, Ago3, Zfp54, Cyp2d26, Smoc1, Tmem100, Dusp23, Gpr3, Gpr15, Higd1c, Atf3, Hbb-bh2, Gm6116, 2810429I04Rik, Tesk2, Lrrc23, Gp9, Dio2,
Fam53c, Krtap3-2, Cpeb2, Cdadc1, Gpt2, Crybg2, Cd46, AI854517, Sfrp4, Tpp1, Adck5, Cd34, Slfn9, Fads6, Crppa, Vmn1r235, Tmem74, Tarm1, Zfp810, Tank, Nab2, Mir1969, Slc39a4, Tgm4, Gm12253,
Col1a2, Slc6a8, 1700003M07Rik, Wbscr25, Mogat2, Chit1, Tfcp2l1, Creg2, Fzd5, Tpm3, Or5b12b, Klc2, Amdhd1, Tmem154, Sgtb, Gm13272, Slc10a5, Hrh4, Crabp2, Myo6, Tmem229b, Stk38l, Adprhl1, 2300009A05Rik, Tbx10,
Spryd4, Ca12, Accs, Nwd1, 4930563E18Rik, L1cam, Btc, Prdx5, Cd180, Sowahc, Zdhhc1, Arhgap27, Sox17, A530064D06RIK, Hlx, Slc5a11, Ppy, Tmem150a, Ptges2, Mocs2, Armcx4, Pgf, Map3k8, Dnajc19, Rasl2-9,
Slc25a22, Lhpp, Ppp1r42, Gng10, Pdp2, Scamp5, Cxcr1, Tmem220, Cst6, Cx3cr1, Ppm1k, Paqr5, Rbm12b1, Sectm1b, Psrc1, Ap3s2, Sost, Suclg2, Rufy2, Cdk10, Erlin1, Slc15a2, Cfap73, Rflnb, Snrpa,
Jakmip1, Neurog2, Arxes1, Fig4, Cul4b, Hsh2d, Zfp619, Ptk6, 4933404K08Rik, Cyp4x1, Rhot2, Lactb2, Ptpmt1, Mpv17, Sh2d3c, Nceh1, Wnt1, Scai, Fam171b, Macrod1, Insl5, Elp3, Pdzd4, Rgs20, Rhbg,
Mir1943, Npr1, Cngb1, Fgf11, Zfp799, Sec14l4, Supt3, Btbd16, Fam151b, Cst9, Efna4, Dmrtc2, Hspb3, FUT10, Rec114, Rufy4, Meaf6, Tm4sf20, Golga7, Pigr, Or9k2, Nudt1, Smc5, Nrep, Hes1,
Kcnab3, Pclaf, Matn1, Hcrt, Slc60a2-ps2, Aifm2, Cyp2d22, Cilk1, Abcg4, Thoc2l, Zfp12, Mdh1b, Cd27, Snord12, Il17rc, Rap1gds1, Tmem125, BC023829, Bin1, Snord83b, Hyi, Fam180a, Ccdc63, Actg2, 1700120K04Rik,
Asb17os, Trim54, Zfand2a, Hey1, Mx2, Apol11a, Spn, Nxph4, Tmem8b, Bc1, Fxyd1, Dema1, Tmem223, Gm4262, Lrrc75a, Gm13289, 4930442L01Rik, Mrps33, Wdr31, Rnf146, Slc7a15, Mpp3, Ppm1j, Fbxw5, Hjv,
Enkur, Wdr82, Ppp1r3c, Eef2kmt, Yae1d1, Spata32, Usp44, Polr3b, Sycn, Bop1, 4930405J17Rik, Rnf207, Krtap10-31, Ift38, Enho, Txn2, Zfp329, Krtap4-7, Ccer2, Uhrf2, Ramp3, Acsf2, Or10x1, Mccc1, Slc6a20b,
Zkscan16, Rps6ka4, 4933411K16Rik, Rnf183, Myo7b, Lmod3, Med28, Cep55, Gfpt1, Ttc8, Wfdc16, Adipor2, Mbd1, Akr1c19, Tmem209, Rcan3, Pkp2, Bmal2, Shcbp1l, Snora5c, Mir681, Mir138-1, Them4, Ptk7, Pex11a,
Islr2, Spag4, Tnnt2, Terf1, Pitpna, Abhd12b, Sqor, Susd1, Nipsnap1, Dmac2l, Vav2, St18, Plcxd1, Traip, Flot1, Zfp280c, Krtap12-22, Adap1, Snord70, Sfxn4, Pax9, Gm13285, Cyp1a1, Jmjd4, 4930448H16Rik,
Gabarap, L2hgdh, Il27ra, Lcn2, Nrl, Bsnd, Zbtb12, Akr1b10, Gm5622, Mir27b, Clcn7, Pianp, Snora44, Slc12a7, Tigar, Slc5a3, 4933436E23Rik, Ccs, Gm19522, Pex11g, Pla1a, Igfbp6, Nanos2, Gfod2, Krtap10-4, Kdr,
Stat2, Mgl2, Actl9, Smim45, D930048N14Rik, Nepn, Adam21, Pdcd5, Actr10, Alpi, Aff3, Cep19, Gbp7, Mettl22, Cers6, Zfp202, Or5b24, Syce3, Fbxl19, Bbof1, Ldb1, Crb1, Gabrr3, Rab3d, Ephb6,
Cptp, Zfp493, Mir3086, Cfap52, Ccdc62, Trmt1, Smco1, Fbxo9, Sun3, E130018N17Rik, Azin2, Ifitm1, Kcna4, Inpp1, Efna3, A330023F24Rik, Zfp455, Oscp1, Rnf128, Lcn5, Il20rb, Lrrc43, Dvl2, Fam204a, Myh11,
Lrrc10, Vrk2, Grifin, Zc3hav1l, Atxn7, 4930509K18Rik, Dcdc2b, Pde2a, Dnajc18, Treh, Sirt6, Gm16894, Trmt10b, Avpr1b, Tmem145, Sgk2, Ntrn4it1, 2810433D01Rik, Alg3, Extl1, AK129341, Helt, Sox8, Ptrh1, Fgf10,
Gpatch1, BC037032, Sec62, S100a6, Soat1, Mcrs1, Vwa3a, Crisp2, Bub3, Lnpk, Ttf1, D630045J12Rik, Myh7, Kifc2, 4930455D15Rik, Scnn1g, Ttll1, E030030I06Rik, Gulo, Cul9, Ica1l, Tmt1b, Chn1, 5830417I10Rik, Dnm1,
Rps6ka1, Ccdc134, Pklr, Krtap10-10, A330069E16Rik, Mir29b-1, Ppp1r13l, Nav1, Per3, Hdhd2, Psg16, Oasl2, Stk10, Plscr5, Rhpn2, Snap47, Pigx, Zfp85, Cfap300, Nacc2, BC016579, Nagpa, Trim6, 1700047E10Rik, Spef1,
Ociad2, Mir106b, Npdc1, Mcat, 1700001G17Rik, Fam89b, Prdm9, Gm13287, Mcpt2, Calr4, Senp5, Nek11, H2-D1, Xpa, Nsun4, Tsc22d3, 8030443G20Rik, Zfp97, Gm17762, Map4k1, Akr1b1, Cela3b, Pgls, Cbx1, Ficd,
Nmral1, Osgin1, Srcin1, Slc22a13, Alas2, 4921525O09Rik, Cyp4f16, Akr1c13, Paqr8, Mir706, Wfdc10, Armc5, Kcnj8, F2rl2, Gm13275, Rad54l2, Ngp, Ift56, Lig1, Nhlh1, Rab3b, Pbx4, Emp3, Efcab10, Apobec1,
Nfkbiz, Ptch2, Tmem243, Rnase10, Gm13003, Auh, Elovl6, Setd6, Ngrn, Kcnj10, Zfp82, Knstrn, CLCA4, Robo3, Rln1, 3200001D21Rik, Aox2, Mettl1, Septin10, Creb3l4, Ndrg1, Cds2, Lpin3, Mir468, Mmgt2,
H2ac1, Flna, Efhc1, Niban2, Dhx37, Cplane1, Rsph3a, Chmp4c, Or10u4, Gstm7, Tspan1, Tex50, Lyrm9, Triqk, Rilp, Tmem170, Pkp1, Mylk3, Pygo2, Pilrb2, 4930503L19Rik, Tmc8, Slfnl1, Brk1, Gcg,
Rorb, Zfp346, Prelid3a, Glb1l2, Necap2, Slc4a1, Ifi27l2b, Acy3, Fn3k, Gm15708, Rhd, Afg1l, Slc10a3, Bicd1, Odf1, 1700030A11Rik, Slc38a7, Cutal, Gm16336, Col11a2, Tppp, Ascl5, Or10z1, Lxn, Kifap3,
Wrap73, Commd10, Bbs5, Slamf9, Zfp629, Mir186, Il6st, Mchr1, Acap3, Top1mt, Prkn, Mthfsd, Fbxo43, Dnajb7, Lrrc15, Ttc38, Arhgap33, Zfp13, Ccdc157, Fam120b, Id3, Il17c, Il2rb, Mei4, Mrgprh,
Eddm3b, Lgals3bp, Cers3, Echs1
